GO term: guanine nucleotide transmembrane transport
Species: Rattus norvegicus
Database: Gene Ontology annotations
Description: The process in which a guanyl nucleotide is transported across a membrane.
Identifier: GO:1903790
Synonyms: guanyl nucleotide transmembrane transport
Parent terms: is a guanine nucleotide transport; is a purine-containing compound transmembrane transport; is a nucleotide transmembrane transport
Child terms with annotated genes: cyclic-GMP-AMP transmembrane import across plasma membrane (7)
Aspect: biological process
Evidence codes: IEA electronic annotation; ISO sequence orthology

Genes annotated directly (4):
- Slc17a9 (solute carrier family 17 member 9): acts upstream of or within, ISO
- Abcc4 (ATP binding cassette subfamily C member 4): involved in, IEA
- Abcc5 (ATP binding cassette subfamily C member 5): involved in, IEA
- Psd (pleckstrin and Sec7 domain containing): involved in, IEA

Further genes annotated to more specific terms (7):
- Slc46a2 (solute carrier family 46, member 2)
- Lrrc8a (leucine rich repeat containing 8 VRAC subunit A)
- Lrrc8b (leucine rich repeat containing 8 VRAC subunit B)
- Shoc2 (SHOC2 leucine-rich repeat scaffold protein)
- Slc19a1 (solute carrier family 19 member 1)
- Lrrc8e (leucine rich repeat containing 8 VRAC subunit E)
- Lrrc8c (leucine rich repeat containing 8 VRAC subunit C)
